leukemia
Mus musculus, Rat Genome Database disease ontology annotations

A cancer that affects the blood or bone marrow characterized by an abnormal proliferation of blood cells.

Identifier: DOID:1240
Synonyms: leucocythaemia; leucocythaemias; leucocythemia; leucocythemias; leukemias
Parent terms: is a hematologic cancer; is a Neoplasms by Histologic Type
Child terms with annotated genes: chronic leukemia (11); lymphoid leukemia (866); childhood leukemia (6); myeloid leukemia (4889); polycythemia vera (11); Experimental Leukemia (9); Eosinophilic Leukemia (2)
Further genes annotated only to more specific terms: 5232
Evidence codes: IMP mutant phenotype; ISO sequence orthology

Genes annotated directly (65):
- Abo (ABO, alpha 1-3-N-acetylgalactosaminyltransferase and alpha 1-3-galactosyltransferase): susceptibility, ISO PMID:18426641
- Ace (angiotensin I converting enzyme): disease progression, ISO PMID:12781647
- Acsl6 (acyl-CoA synthetase long-chain family member 6): ISO PMID:10502316
- Akr1c18 (aldo-keto reductase family 1, member C18): ISO PMID:18339682
- Alb (albumin): disease progression, ISO PMID:24182818
- Aqp9 (aquaporin 9): ISO from CTD PMID:15336539
- Ar (androgen receptor): ISO from CTD PMID:19235587
- Atm (ataxia telangiectasia mutated): ISO PMID:28007901
- Bad (BCL2-associated agonist of cell death): ISO from CTD PMID:12970779
- Bap1 (Brca1 associated protein 1): ISO from CTD PMID:25231345
- Bcr (BCR activator of RhoGEF and GTPase): ISO PMID:11313935
- Birc2 (baculoviral IAP repeat-containing 2): ISO from CTD PMID:12970779
- Birc3 (baculoviral IAP repeat-containing 3): ISO from CTD PMID:12970779
- Braf (B-Raf proto-oncogene, serine/threonine kinase): ISO from ClinVar PMID:16474404
- Ccnd1 (cyclin D1): ISO from CTD PMID:10602166
- Cd28 (CD28 antigen): ISO PMID:19075187
- Cdkn2a (cyclin dependent kinase inhibitor 2A): ISO PMID:8631003
- Cflar (CASP8 and FADD-like apoptosis regulator): ISO from CTD PMID:12970779
- Daxx (Fas death domain-associated protein): ISO PMID:17306074
- Ddit4 (DNA-damage-inducible transcript 4): ISO from CTD PMID:17379067
- Erg (ETS transcription factor): ISO from CTD PMID:19108891
- Esr1 (estrogen receptor 1 (alpha)): ISO from CTD PMID:18808365
- Etv6 (ets variant 6): ISO PMID:9326218
- Fadd (Fas associated via death domain): ISO PMID:22244917
- Fgf1 (fibroblast growth factor 1): ISO from CTD PMID:17219402
- Fgfr4 (fibroblast growth factor receptor 4): ISO from ClinVar PMID:25741868
- Foxm1 (forkhead box M1): ISO from CTD PMID:19436953
- Gfi1 (growth factor independent 1 transcription repressor): ISO PMID:20723283
- Gpx1 (glutathione peroxidase 1): ISO PMID:17205986
- Gstm1 (glutathione S-transferase, mu 1): ISO from CTD PMID:14694614
- Gsto1 (glutathione S-transferase omega 1): ISO from CTD PMID:22293942
- Hp (haptoglobin): ISO from CTD PMID:16597321
- Il2 (interleukin 2): ISO from CTD PMID:17500047
- Irf4 (interferon regulatory factor 4): disease progression, ISO PMID:23977280
- Jak2 (Janus kinase 2): ISO from CTD PMID:19636672; ISO PMID:9326218
- Kmt2a (lysine (K)-specific methyltransferase 2A): ISO from CTD PMID:11731795
- Kmt2c (lysine (K)-specific methyltransferase 2C): ISO from ClinVar PMID:27993330
- Kmt2e (lysine (K)-specific methyltransferase 2E): ISO from CTD PMID:18818388
- Mgmt (O-6-methylguanine-DNA methyltransferase): ISO from CTD PMID:16412662
- Msh6 (mutS homolog 6): ISO from ClinVar PMID:21056691
- Myo15a (myosin XVA): ISO from ClinVar
- Nat2 (N-acetyltransferase 2 (arylamine N-acetyltransferase)): susceptibility, ISO PMID:20884738
- Ncoa3 (nuclear receptor coactivator 3): ISO from CTD PMID:19365708
- Nqo1 (NAD(P)H dehydrogenase, quinone 1): ISO PMID:11222389
- Nras (Nras proto-oncogene, GTPase): onset, IMP PMID:27109513
- Pdgfra (platelet derived growth factor receptor, alpha polypeptide): ISO PMID:21224473
- Plk1 (polo like kinase 1): ISO from CTD PMID:26008977
- Pms1 (PMS1 homolog 1, mismatch repair system component): ISO from ClinVar PMID:27993330
- Ppp1r13l (protein phosphatase 1, regulatory subunit 13 like): ISO from CTD PMID:19299014
- Pramex1 (PRAME like, X-linked 1): ISO from CTD PMID:16179254
- Prkcz (protein kinase C, zeta): ISO from CTD PMID:12970779
- Pten (phosphatase and tensin homolog): ISO from CTD PMID:12970779
- Ptpn11 (protein tyrosine phosphatase, non-receptor type 11): ISO from ClinVar PMID:11992261; ISO from CTD PMID:15273746
- Runx1 (runt related transcription factor 1): ISO from ClinVar PMID:35101336
- Sbds (SBDS ribosome maturation factor): ISO from ClinVar PMID:12496757
- Setd2 (SET domain containing 2): ISO from CTD PMID:24509477
- Smpd3 (sphingomyelin phosphodiesterase 3, neutral): ISO from CTD PMID:18283525
- Sphk1 (sphingosine kinase 1): ISO from CTD PMID:18283525
- Syncrip (synaptotagmin binding, cytoplasmic RNA interacting protein): ISO from CTD PMID:28436985
- Tfpi (tissue factor pathway inhibitor): treatment, ISO PMID:12206017; ISO PMID:18549615
- Tnfsf10 (tumor necrosis factor (ligand) superfamily, member 10): ISO from CTD PMID:17204177
- Top2a (topoisomerase (DNA) II alpha): ISO from CTD PMID:15833037
- Trp53 (transformation related protein 53): ISO from ClinVar PMID:12826609 | disease progression, ISO PMID:26524016
- Wt1 (WT1 transcription factor): ISO from CTD PMID:14961577
- Zfpm1 (zinc finger protein, multitype 1): ISO from ClinVar PMID:27993330

Shown not to apply (3):
- Gstt1 (glutathione S-transferase, theta 1)
- Nat2 : no association, ISO PMID:10383893
- Nqo1 : no association, ISO PMID:15382274
